SNU489
Homo sapiens, Harmonizome dataset CCLE Cell Line Gene Expression Profiles

cell line derived from central_nervous_system (Cancer Cell Line Encyclopedia)

Set type: cell line
Association: gene-cell line associations by differential expression of gene across cell lines
Measurement: gene expression by microarray

High expression (426):
ZNF474, KRT35, TMEM63C, DPT, PCDHB12, COL6A1, ARHGAP31, GNAI2, NEK6, ANGPTL2, FOSL2, PDLIM4, BMP1, COL5A1, MAN1B1, G6PC3, SGSH, CXXC5, CREB3L1, SELENON, CIZ1, NUCB1, ADAM12, MMP19, BABAM2,
EDIL3, CAPZB, ARF4, TMEM222, SLC39A13, GOLGA1, EMC1, SFRP2, GNB2, VAC14, PTPN23, FHOD1, B3GNT9, NAGLU, ADAMTS5, BRD3OS, DCAKD, PRUNE2, HMGXB3, SDF4, JOSD2, BSG, ZER1, MAP1LC3A, SCG5,
TCTA, ABL1, TMPRSS15, TBC1D9B, BET1L, OLFML2B, YKT6, EXOC7, IFITM10, IER5L, HCRTR2, CC2D1B, PEF1, CCN4, PIGT, BAP1, EPYC, C1orf94, TLN1, SYNJ2, MTSS2, WBP2, RUNX2, RGS3, CRELD1,
PCDHB11, P3H1, SH3PXD2B, GOSR2, SCAMP4, TMEM203, HGS, MGAT1, TMEM248, ARHGDIA, VASN, RAB11FIP5, MICAL2, TRIM4, SYNC, JUND, PDAP1, CUEDC1, PPDPF, MS4A6E, UAP1L1, CHLSN, LRRC37A3, TMEM8B, C1QTNF1,
MAP4, HECTD3, CTSA, CALR, NHERF2, SLC38A10, CSMD2, PHPT1, ATOSB, KDELR2, PCDHB14, QKI, PLBD2, DACT1, PCDHGC3, STX4, ABLIM3, ZDHHC1, PRICKLE2, ZNF132, ZFAND3, TSC2, BAALC, TENM2, DUSP3,
RCAN1, CHPF2, CSF1R, CCT6B, TM9SF4, PIP5K1C, PIK3R2, SPAG17, TRAV25, NT5DC2, PEX10, TRIP6, RRAD, TSPAN18, NCKAP5L, TAPBP, COLGALT1, GLB1, WFDC3, PPIC, TMEM232, ATP6AP1, LOC100652931, HLA-C, MMP2,
MMP14, PCYOX1L, CPM, NDST1, SLC35A2, ARSD, PLEKHO2, PRKCSH, MAN2B2, CHMP6, SLC35A4, CIMIP1, CRISPLD2, NACAD, PINK1, UQCC5, SAMTOR, ACTB, CENPB, FAM107A, KPNA6, DNLZ, ECM2, PDLIM7, MBLAC1,
B4GALT7, PCDHB10, TMEM230, LFNG, TTYH3, CHPF, HCN2, XYLT2, WDR5B, ZYX, ERGIC3, LIMK1, RRAGA, RXRB, KDELR1, LRRC41, NATD1, MAP7D1, MFAP3, PPP1R11, ASPSCR1, PLXNA3, NR1D1, CHI3L1, NCKIPSD,
SCRN2, BSDC1, TMEM115, RTL3, STAC, PRAF2, FLJ31356, ZNF461, ATG9A, GPR107, BTBD2, LARP1, SLC25A18, LOC646903, PTGFR, B4GALT1, WASF2, FAM234A, CYP4A11, APCDD1L, FLT3LG, TBC1D5, KIAA0319L, SNTB2, TIGD6,
CD81, COG1, PSG4, UBXN6, P4HA2, GRN, DBNL, TMEM214, MAFB, IPO13, COPE, TCEA2, CYP46A1, LOC100505776, ITGA11, RTL8C, TP53I11, COPG1, MAP3K14, SMPD1, EMC10, DIRAS1, LOXL1, DNAJC16, DLGAP4,
RRBP1, SLC38A7, AP2A1, ITGA3, MUC12, CNN2, MYLK, MOSPD3, ZNF688, PLEKHM2, UBE2D4, DCLK1, GNA12, ZBTB22, PLOD1, CAPNS1, P4HB, HMGCL, PRKN, RUSF1, TBC1D20, DBN1, GORASP1, MXRA7, WDR45,
PLCD1, UBE2H, ROS1, ZNF358, ANKRD13C-DT, HOXB4, COL12A1, MAEL, GANAB, TGFB1, LOXL2, LOC100288152, PKM, TMEM231, PLEKHM1, FUCA1, SEC13, TBC1D10B, YIPF2, TMEM42, UQCC1, SDSL, DNAJB5, CHST14, SMIM11,
AHRR, CCDC92, RFX2, STMP1, NAPA, PPP1R15A, ROR2, COL6A2, LOX, RNF123, ERI3, SPACA9, ST7-AS1, LOC729970, SZT2, ZFPL1, ADGB, PGLS, PTOV1, CTSF, AGPAT1, TBC1D23, PPP1R9B, C6orf89, LOC100130856,
AP3B1, EPHB1, EHD2, GXYLT2, ZNF580, CDC42EP1, SNAPC2, FBXO32, SEC31A, AK8, ZDHHC24, ROM1, IBSP, TSPAN10, HEG1, GALNT15, RAB11B, SNX30, NFIC, LOC284379, NREP, PFN2, ACOT8, TPM4, SOCS3,
SLC9A9, GLG1, PHF12, ARPC4, TPP1, FKBP15, EIF2AK1, RPTOR, SCAP, CACNA1C, PSG1, PIGO, MIDN, TSLP, MT1F, THY1, CDK20, IDUA, FKBP8, TCF7, CTSD, DOLK, CTSO, BCL7B, NRSN2,
TXLNA, SULF1, DNAH11, ATP6V0D1, SORCS3, EVI2A, FBXL17, NCAM2, CDH4, TOR1A, ARL4D, PTMS, ANAPC2, CREB3, ITGA5, NUDCD3, NCDN, PSMB2, ACTN4, GRIN2A, ABCB5, QPCTL, AMPH, FBXO44, PDK2,
ADAMTS2, PLD3, ZNF585B, OTOGL, TAB2, HTRA1, SPTLC3, SLC35E4, MED16, COL1A1, DDOST, NUB1, SIX5, UBE2Z, DMRTA2, LOC151760, NFASC, NDP, ATP1A2, ANO8, URGCP, SIRPA, BACE2, LINC00311, CERCAM,
LOC100129034

Low expression (1005):
MMEL1, NUP35, FGF14, LINC02909, VRK2, PATE2, VN1R2, MEDAG, CHRDL2, ISM2, CDC14A, ETV3, ELAVL4, KCNA2, RGS8, MIS18BP1, LOXL4, CUBN, NSUN6, BNIPL, CBLL2, LGALS14, MCMBP, MC4R, ADAMTS9-AS1,
LGALS4, ABCA4, COX4I2, RPL5, SRSF11, LOC149373, APLNR, DPEP2, FBXO45, TTLL11, ATAD2, TMEM207, PDZRN4, CDC20B, COL11A2, RAD21, CEP192, RAD51AP1, KRT38, GP2, MEIOB, EIF4A2, CD53, SMC3, ACTN2,
TRIM40, RPL22L1, HELLS, MTBP, LOC440704, GARIN5B, SEL1L2, LOC731424, POMK, GPR84, MASTL, CALM2, FSCN3, ZNF143, SPEF2, MIR3682, TCL1A, CHRNA3, CNR2, LINC00310, FDPS, PIN1P1, HAT1, GABRP, CEP76,
LRRC31, CCDC178, LINC00687, ASPM, XRCC2, LMNTD1, GJD2, RFC4, PPIG, TPSG1, KCNIP2, ANKRD22, KCNH8, SSB, BANF2, KIF20B, CCNB3, CATSPERD, PDZD9, CD48, COL4A4, KNL1, OR2L1P, GZMK, STOML3,
EXOSC8, PCDHB1, RPS27A, HES2, PCDHAC1, OR1A1, TAF1D, PDHA2, FGF4, CABP5, TYW5, SLC45A2, SLC22A9, RASAL1, SLC30A3, MAGEB2, BCAR4, SASS6, TMPRSS11D, LINC00427, MRE11, EDRF1, TRDC, GZMM, UBXN2A,
FUT1, NLRP9, WDR75, GTPBP4, NLRP14, GLIPR1L1, HSD17B3, RIT2, C8B, PRDX3, RNPC3, SCNN1G, SF3B1, OR2F2, GALR3, MRGPRX2, NTRK2, PPP1R14D, ACTR6, MTPAP, CDK1, CCAR1, CYP3A43, TRAV16, GRM2,
TRIM46, JMJD1C, ZNF385B, SLC28A2, FANCI, THUMPD2, DLL1, NAA25, GUCY2D, OR1J4, OR4D1, PCDH17, AAA1, PKLR, GLTPD2, CHST4, RABGGTB, DMRTB1, SMC6, INTS7, SNRPD3, KLK8, S1PR3, OR10A3, LOC283856,
SEPTIN3, INSC, KLHL35, E2F8, DIPK2B, CIMIP2C, CNTNAP5, ACAP2, CEBPZ, ZNF678, KRR1, TAFA1, SLA, TAS2R38, GRB7, METTL4, USP1, MUCL1, LINC02873, UBE2T, RSRC2, HTR1E, TTF2, ZC3H15, LOC340357,
CEP295, LIN9, HIBCH, SPON1, EPX, KNTC1, CHEK1, PDE8B, APOBEC3A, KNSTRN, CCDC59, SMNDC1, CCDC62, OR2B3, NDC80, OVOL3, HAUS3, CLPX, AGRP, MUC2, MYO7A, KHK, DPYSL5, PIF1, LRRC8B,
HSP90AA1, LRCH3, OLFML1, CRACR2A, WDR20, REXO6P, PDE2A, PRPF18, LOC284837, GHRHR, DSCC1, PLK5, BPI, CEACAM4, SNORA25, PPA1, TGS1, EFS, HCLS1, KIF14, BAG5, LIMK2, LINC00330, TRAV8-6, RHAG,
OFCC1, NOS1, UBAP1L, PTK6, OR5AK4P, SMCHD1, SLC39A2, ZNF638, PXDNL, B3GALT4, PRELP, ITGB1BP2, PPM1B, TF, TFCP2L1, CWC22, HNRNPU, ASTN1, FGF21, ATAD3C, GPN3, SFR1, ODR4, POC1B, LCE3D,
DNAH10, HORMAD1, BPIFA1, HAL, AIPL1, MIS12, NUP50, FAM81A, PCLAF, AQP10, ZNF195, LPA, ERBB4, IGFL1, KBTBD12, GABRA6, BRIX1, GUSBP5, DNTT, TMPO, PLIN5, CPNE4, POLE2, UCHL5, MFSD6L,
LZIC, RIF1, CKAP2, PMS1, CD247, RASGEF1A, DNA2, ENO3, VRK1, PCA3, LUZP4, KRT14, IFNA10, CEP350, OR51I1, WDR53, ZAN, METTL5, CES3, DHX15, NECAB2, NUF2, TFAM, TSFM, LINC02145,
IL2RG, DRD5, GAB4, MAGEC1, MYT1L, ANP32E, CHAC2, IL17B, ZNF367, SIX2, SIT1, SNHG4, CCDC150, KIF11, SMIM24, ANKRD55, ZWINT, LOC148709, SIGLEC1, SEBOX, FAM162B, COA6, NYAP1, NLRP6, NET1,
RPAP3, KRT85, RNF183, FGF3, RMI2, FRMD1, FANCA, CPAP, HPN, LSAMP-AS1, SLTM, ASCL3, ECT2, BARD1, GPBAR1, TMEM201, LOC339166, LIN54, CPSF3, FANCL, LOC100507140, CD27, PKMYT1, EED, GLS2,
CD40LG, PPP3R2, REG1CP, CAPNS2, BLM, XDH, RSL24D1, LOC285692, CHUK, RNF168, KRTAP4-9, DDX21, ADGRL4, NGB, POLQ, MRPL9, MTNR1A, DMRTC2, NEK8, CACNG3, ADAMTS17, TPR, TMOD4, LRRC7, PRPF38B,
H2AZ1, KLLN, ANKRD26, PARD6B, GOLGA6L2, GLUD2, FOXN2, FRA10AC1, ITPRIPL1, ANAPC4, SLC6A14, ASB5, STXBP3, DRC7, ETNK1, KPNA2, EEF1AKMT2, CCM2L, SNRPE, LCOR, PIK3CD-AS1, CYP8B1, OTUD6B, IDO2, IGHMBP2,
DRC1, EXOC8, LOC145474, TPM3, ADGRF3, SDR9C7, OR2L2, SYN2, FRG1, BCCIP, TAGAP, N4BP2L2, PASK, SHE, MUC5AC, NUP133, RALGAPA1, PRCD, NUDT13, GNRH1, GON4L, SNU13, TYMS, WFDC12, XIST,
LBP, MCM10, RACGAP1, ZNF552, G2E3, PABPC3, C11orf42, NUDT4, PABPC1L2B, HSPA14, LMX1A, CCNA2, PYGM, TRA2B, EXOC6, ZNF215, KRT5, CRB3, OPA1, ACE2, BTN1A1, CDT1, DEFB119, RRM2, LRRN4,
CENPL, CDC45, SLC35D3, HOXB1, TPRXL, PARK7, FMO2, ESCO2, TRAV27, OCLM, PRAC2, SGPP2, SIDT1, APCS, IPCEF1, CTC1, RPAIN, TTTY12, UPK1B, LOC644656, LOC692247, AHCTF1, LEMD3, ZWILCH, C8orf76,
GRM7, LOC283887, STAB1, DLGAP5, AOC3, WSCD2, E2F2, PCAT4, MOGAT2, GMNN, POM121L12, APAF1, PHIP, LCN8, C20orf202, KRT74, RAB39A, KIF18A, RBM26, OLR1, C9orf163, CD300LB, BCR, ABRAXAS2, EXD1,
CPA2, CCDC18, BTBD8, CA6, NEK2, EMILIN2, LOC729164, ASB4, ZDHHC19, ACTL6A, SLC17A6, CENPE, VCPKMT, PRSS54, CIB4, RIBC2, NUDCD1, NAALAD2, C1D, NCAPG, ZBED6, KRT2, LOC388882, MAD2L1, SGO2,
TEX19, ATP5MJ, HJURP, EFCAB5, ARL6IP6, ESPNL, ATP6V1C2, WFDC11, EPHX3, SIM1, CHRNB3, YEATS4, ACOD1, LOC100288637, AFTPH, TMEM277P, ERICH4, MND1, PRPF40A, TAF5, FIRRM, ABCB10, LGALS13, TAS2R7, GPR78,
CFAP46, GREB1L, CDC123, C2CD5, NT5C1A, PRDM13, F13B, MCM6, SYNE2, DDX20, LOC100506858, CEP290, OCA2, C14orf180, NUSAP1, MRO, KLF15, LINC02961, WDR12, ELL3, TMPRSS6, STIL, RFC3, TRBV10-2, ZUP1,
ZCCHC8, TRAF5, GPR15LG, GCFC2, DUSP12, BPIFB1, LINC00307, GNRHR, PPP1CC, NLRP5, EPB41L4B, ADAMTS9-AS2, UBA2, ZP2, ORC6, OIP5, RASGRP2, NHSL1, CEP152, PRR14L, KLRC4, SEMA4G, AFF2, GRK5, SKA3,
NVL, DYNLT5, IL2RB, SIM2, OR7C2, PMCH, TAS1R2, CTAGE1, METTL8, SLC1A2, ARHGEF39, IFNL2, PYROXD1, RPL31, P2RY10, RIOK1, CYP4Z2P, LGI3, IFNA21, OR6A2, CHRM1, LLGL2, DHX9, PNLIPRP1, IL18RAP,
SAP25, WDR76, CENPF, TAS2R1, DTX2P1-UPK3BP1-PMS2P11, PRDM9, BLOC1S2, LY86, POMP, NCAPH, RRM1, RNF133, KIF23, KRT84, HIPK4, LYAR, LOC100505564, CXCL10, ITGB3BP, H4C7, C1QTNF12, STARD7, GDAP2, NUP88, RANBP1,
PGLYRP3, SELENOI, MISP, SLC25A33, EXO1, PCSK6, BUB1, LRRC71, NUDT5, PTTG3P, DEFB124, LRRC20, RD3, MADCAM1, INCENP, CEACAM7, CDC7, DDX55, PRAC1, PTCD3, TOPBP1, FA2H, GJA10, TASOR2, NELL1,
SPTB, CENPM, CRB2, CD5, RAD51, PTGIR, PLCH1, TRMT9B, KCNA3, CPXM1, ADCYAP1, DAP3, GGT5, SLC16A11, CRCT1, FGG, LAIR1, RESF1, PROM2, HPS1, BUB1B, AFMID, S100A14, ESPL1, TBXT,
SSTR3, SARNP, LARGE2, DNAJC9-AS1, TIMELESS, NME9, NEMF, SYT15, CLSPN, LOC100499194, CENPK, CSN1S1, WAPL, LENEP, ZNF280B, LINC02875, FGD2, SLC30A10, FAM186A, SLC67A1-AS, RPL32P3, LEP, DIP2A, OTX2-AS1, IWS1,
GRIN2B, GIPC3, CACYBP, SPC25, TRAV30, PRMT5-AS1, NLRP4, HAO2, NCAPD3, ARHGAP19, NUP54, UNG, CSNK1A1P1, ETNPPL, GPR18, MTIF2, ALDH1A2, SLC35A3, H1-6, RBM17, SUZ12, RBX1, CHCHD1, GUCY2F, LOC100506834,
PUS1, LINC00523, RRP15, UBXN7, CDCA3, LOC400958, FIP1L1, EVX1, STAB2, MKI67, PROKR2, KLHL34, POU6F2, BBOX1, DTL, TRIM11, FANCE, NPHP3-AS1, DNTTIP2, PTH2, PRC1, MYL3, NDUFAF7, LRRC8D, DCC,
TCHP, GRIN3B, BOD1L1, EDA, TCF20, LRRC57, RANBP2, ABCC12, NIF3L1, ABCG5, DDX11, SCYL3, CD207, TSSK3, SLC6A4, NOX5, WDR64, NOX1, FAM111B, PPY2P, KCNS2, CDCA2, MYO18B, OLA1, PCBP1-AS1,
CDYL2, HPS5, GNLY, OBI1, GPLD1, MMP10, LYPLA1, YY1AP1, NUP107, PTGER1, KCNK7, C7orf33, ETAA1, SPDEF, LINC00326, DGKE, IARS2, SFXN4, DCANP1, OTUD4, GH1, CDCA4, ADGRG4, RAD54B, UTS2R,
CELA3A, ART3, TES, IGLV7-43, TMIGD2, MCF2L2, CLPS, DIAPH3, MUCL3, LRRC40, TNS4, PLK4, ABI1, BTAF1, BPNT1, TRAV12-1, NEMP1, ADAM18, EMC2, IDI1, TPTE2P6, CHRNA9, PCSK4, TEX41, CDH24,
SLC25A17, FGF19, MGC15885, SPATA46, LRRC43, DCPH1, HASPIN, SRSF1, TIMD4, PTPN3, PTGS1, SLC18A2, SLC4A1, GAS7, NODAL, AKAIN1, ASPG, IRS4, CYP3A5, LOC100506882, CD83, DEPDC4, KRTAP11-1, CARD9, THEM4,
CLDN16, KCNAB1, HBBP1, PTPN4, PIGX, RBM34, KRTAP4-5, MTERF3, ABCC6, ZSCAN12P1, GATA4, SMCO3, ZRANB2, CEP55, RNF212, WDHD1, RFC5, GTSE1, TIPIN, RPL35A, ASPRV1, CHML, INTS6, TMEM216, EPS8L3,
PLP1, DSCR8, NOC3L, LOC286177, SUSD2, ECEL1, CD84, DDIAS, LOC100507201, TNF, CST13P, EME1, AACS, SLC25A4, SNHG1, CINP, LOC285847, PPP2R5C, OR51M1, TRAF3IP3, SLC5A7, LINC00466, UQCRB, AFG2A, ADAM20,
PENK, PRR5, CBX3, POU4F2, SPATS1, PDE9A, OR1I1, PRPSAP2, C20orf144, GH2, TTK, TAB1, MTFR2, PHF19, SPRR2G, F13A1, IQCF3, HNRNPH3, HMGB2, FEV, TRBC2, ATP5MG, HS3ST4, GTSE1-DT, BHMT,
CMTM5, BTNL9, RIMS2, PARPBP, OR6B1, DEFA6, AMZ1, SLC30A2, CCDC91, TH, ENOSF1, RET, HYDIN, LRRC3, SNHG15, TMEM169, TGDS, KCNE2, PAQR9, HSD11B1, GSDMC, DEPDC1, CDCA5, CSPP1, CCR2,
PTCH2, CIAO2A, PRDM14, AHSA2P, SPRR3
